# GTF3C4

Organism: Homo sapiens
Source: miEAA, NPInter mature

microRNAs (2):
- hsa-miR-615-3p
- hsa-miR-331-3p
